# (R,R)-CP101,606

Organism: Homo sapiens
Source: Probes & Drugs

Targets (10):
- ADRA1A (adrenoceptor alpha 1A): biochemical pActivity 5.07
- ADRA1B (adrenoceptor alpha 1B): biochemical pActivity 5.07
- ADRA1D (adrenoceptor alpha 1D): biochemical pActivity 5.07
- GRIN1 (glutamate ionotropic receptor NMDA type subunit 1): biochemical pActivity 7.96
- GRIN2A (glutamate ionotropic receptor NMDA type subunit 2A): biochemical pActivity 7.96
- GRIN2B (glutamate ionotropic receptor NMDA type subunit 2B): biochemical pActivity 7.96
- GRIN2C (glutamate ionotropic receptor NMDA type subunit 2C): biochemical pActivity 7.96
- GRIN2D (glutamate ionotropic receptor NMDA type subunit 2D): biochemical pActivity 7.96
- GRIN3A (glutamate ionotropic receptor NMDA type subunit 3A): biochemical pActivity 7.96
- GRIN3B (glutamate ionotropic receptor NMDA type subunit 3B): biochemical pActivity 7.96
